# MP:0010146 umbilical hernia

Organism: Mus musculus
Source: Enrichr library MGI Mammalian Phenotype 2017
Set type: genes associated with a phenotype

Genes (10):
Lrp2, Nprl3, Gad1, Nbea, Ift27, Slc32a1, Col27a1, Gpc3, PCDHG, Bmp5
